Organism: Sus scrofa
Source: Gene Ontology annotations
Aspect: biological process
Evidence codes: IEA electronic annotation

Genes annotated directly (1):
- CD47 (CD47 molecule): involved in, IEA

Further genes annotated to more specific terms (5):
IL12RB2, IL12A, IL12B, TYK2, JAK2

GO term: cellular response to interleukin-12
Any process that results in a change in state or activity of a cell (in terms of movement, secretion, enzyme production, gene expression, etc.) as a result of an interleukin-12 stimulus.
Identifier: GO:0071349
Synonyms: cellular response to IL-12
Parent terms: is a response to interleukin-12; is a cellular response to cytokine stimulus
Child terms with annotated genes: interleukin-12-mediated signaling pathway (5)
